GO term: nuclear inner membrane
Species: Rattus norvegicus
Database: Gene Ontology annotations
Description: The inner, i.e. lumen-facing, lipid bilayer of the nuclear envelope.
Identifier: GO:0005637
Synonyms: inner nuclear membrane; nucleus inner membrane
Parent terms: is a organelle inner membrane; is a nuclear membrane
Aspect: cellular component
Evidence codes: EXP inferred from experiment; IBA biological aspect of ancestor; IDA direct assay; IEA electronic annotation; ISO sequence orthology; ISS sequence or structural similarity

Genes annotated directly (13):
- Nutf2 (nuclear transport factor 2): located in, EXP PMID:10543952; EXP PMID:11846560; IEA
- Plpp6 (phospholipid phosphatase 6): located in, ISS; IEA
- Nemp2 (nuclear envelope integral membrane protein 2): located in, ISS; IEA
- Tor1aip1 (torsin 1A interacting protein 1): located in, EXP PMID:7721789; IEA
- Cav2 (caveolin 2): located in, IDA PMID:20455999; IDA PMID:22607032
- Lbr (lamin B receptor): is active in, IBA; ISO | located in, ISS; IEA; ISO
- Grm5 (glutamate metabotropic receptor 5): located in, IDA PMID:28096465
- Terb2 (telomere repeat binding bouquet formation protein 2): is active in, IBA | located in, IEA; ISO
- Tmpo (thymopoietin): located in, IDA PMID:7737115; IEA
- Sirt1 (sirtuin 1): is active in, IBA | located in, ISO
- Kcnh1 (potassium voltage-gated channel subfamily H member 1): located in, IDA PMID:21559285; ISS; IEA
- Unc50 (unc-50 inner nuclear membrane RNA binding protein): located in, IDA PMID:10980252; IEA
- Spag4 (sperm associated antigen 4): located in, ISS; IEA

Genes annotated directly: located in, ISS; IEA; ISO (6):
- Arl6ip6 (ARF like GTPase 6 interacting protein 6)
- Nrm (nurim)
- P2rx6 (purinergic receptor P2X 6)
- Ptgs2 (prostaglandin-endoperoxide synthase 2)
- Rnf13 (ring finger protein 13)
- Sigmar1 (sigma non-opioid intracellular receptor 1)

Genes annotated directly: located in, IEA; ISO (14):
Ern1 Ghrhr Lemd3 Nemp1 Psen2 Slc75a1 Smad3 Sun1 Sun2 Sun5 Terb1 Tmem120b Tmem201 Tmx4

Genes annotated directly: located in, IEA (8):
AABR07021955.1, Fam209a, Get4, Lemd2, Lrpprc, Nutf2l1, Sun3, Tor1a

Genes annotated directly: located in, ISO (8):
Dpy19l2, Iffo1, Ifi27, Itpr1, Lmnb1, Smad1, Tra2b, Zmpste24

Genes annotated directly: is active in, IBA | located in, ISS; IEA; ISO (5):
- Emd (emerin)
- Majin (membrane anchored junction protein)
- Atp1b4 (ATPase Na+/K+ transporting family member beta 4)
- Tmem43 (transmembrane protein 43)
- Tmem120a (transmembrane protein 120A)
